microRNA set: glutathione transmembrane transporter activity (GO:0034634)
Species: Rattus norvegicus
Database: miEAA, GO Annotations indirect mature

microRNAs (1):
rno-miR-1-3p
